Gene set: decreased core body temperature
Species: Mus musculus (genes given as human orthologs)
Database: Harmonizome dataset MPO Gene-Phenotype Associations
Description: reduced degree of heat natural to the internal center of a living being (Mammalian Phenotype Ontology, MP_0011014)
Link: http://www.informatics.jax.org/searches/Phat.cgi?id=MP:0011014
Set type: phenotype
Association: gene-phenotype associations from phenotyping studies of knockout mice
Measurement: association by various assays depending on phenotype

Genes (9):
- ANGPTL6 (angiopoietin like 6)
- CAV1 (caveolin 1)
- GRK5 (G protein-coupled receptor kinase 5)
- HRH3 (histamine receptor H3)
- KCNAB2 (potassium voltage-gated channel subfamily A regulatory beta subunit 2)
- NHLH2 (nescient helix-loop-helix 2)
- PRKN (parkin RBR E3 ubiquitin protein ligase)
- STAT6 (signal transducer and activator of transcription 6)
- THRA (thyroid hormone receptor alpha)
